regulation of endothelial cell differentiation
Homo sapiens, Gene Ontology annotations

Any process that modulates the frequency, rate or extent of endothelial cell differentiation.

Identifier: GO:0045601
Parent terms: is a regulation of epithelial cell differentiation
Regulates: regulates endothelial cell differentiation
Child terms with annotated genes: negative regulation of endothelial cell differentiation (12); positive regulation of endothelial cell differentiation (17); regulation of blood vessel endothelial cell differentiation (3); regulation of endothelial cell development (18)
Aspect: biological process
Evidence codes: IBA biological aspect of ancestor; ISS sequence or structural similarity

Genes annotated directly (2):
- APOLD1 (apolipoprotein L domain containing 1): involved in, IBA
- CEACAM1 (CEA cell adhesion molecule 1): involved in, ISS

Further genes annotated to more specific terms (43):
ACVRL1, ADD1, ATOH8, BMP4, BMP6, BTG1, CDH5, CLDN5, DSG2, F11R, FOXJ2, GDF2, IKBKB, IL1B, JAG1, MIR1-1, MIR10A, MIR150, MIR181A2, MIR181B1, MIR199B, MIR200C, MIR21, MIR34A, MIR495,
MIR99B, NOTCH1, NOTCH4, PLCB1, PROC, RHOB, ROCK1, ROCK2, S1PR2, S1PR3, TMEM100, TNF, TNFRSF1A, VCL, VEGFA, VEZF1, ZDHHC21, ZEB1
